FNIP-folliculin RagC/D GAP
Mus musculus, Gene Ontology annotations

A heterodimeric complex that functions as a GTPase-Activating Protein (GAP) Complex for members of the Rag family of GTPases. In the budding yeast, this complex contains Lst4 and Lst7, while the orthologous mammalian complex contains follicular (FLCN) and either follicular interacting protein 1 (FNIP1) or FNIP2.

Identifier: GO:1990877
Synonyms: BFC complex; FLCN-FNIP1 complex; FLCN-FNIP2 complex; FNIP-Folliculin RagC/D GAP complex; Lst4-Lst7 complex
Parent terms: is a GTPase activator complex
Aspect: cellular component
Evidence codes: IBA biological aspect of ancestor; IEA electronic annotation; ISO sequence orthology; ISS sequence or structural similarity

Genes annotated directly (4):
- Flcn (folliculin): part of, ISS; IBA; IEA; ISO
- Fnip2 (folliculin interacting protein 2): part of, ISS; IEA; ISO
- Lamtor4 (late endosomal/lysosomal adaptor, MAPK and MTOR activator 4): part of, ISO
- Lamtor5 (late endosomal/lysosomal adaptor, MAPK and MTOR activator 5): part of, ISO

Genes annotated directly: part of, IEA; ISO (7):
Slc38a9 Lamtor1 Fnip1 Rraga Rragc Lamtor2 Lamtor3
